microRNA set: ACUCAUU
Species: Gallus gallus
Database: miEAA, miRBase Seed family mature

microRNAs (1):
- gga-miR-1632-3p
